# MIR140-related spondyloepiphyseal dysplasia

Organism: Homo sapiens
Source: Orphanet rare diseases and associated genes

A rare skeletal dysplasia characterized by disproportionate short stature with short limbs, small hands and feet, and midface hypoplasia with small nose. Mild spondylar dysplasia, delayed epiphyseal ossification of the hip and knee, and severe brachydactyly with cone shaped phalangeal epiphyses are characteristic features. In adulthood, premature spondylosis and degenerative joint disease develop in some patients. Frequent respiratory infections with prolonged cough and inspiratory stridor, consistent with laryngomalacia, can also be present. Intelligence, dentition, hearing and visual acuity are not affected.

Associated genes (1):
- MIR140 (microRNA 140): disease-causing germline mutation(s), PMID:30804514

Identifier: ORPHA:623695
Parent terms: is a Acromelic dysplasia
